Organism: Caenorhabditis elegans
Source: WormEnrichr library Coexpression Predicted GO Molecular Function 2018
Set type: genes predicted for the term from their co-expression with genes already linked to it

Genes (101):
- pef-1 (Serine/threonine-protein phosphatase with EF-hands pef-1)
- cca-1 (Voltage-dependent T-type calcium channel subunit alpha)
- lin-18 (Inactive tyrosine-protein kinase RYK)
- dep-1 (Receptor-type tyrosine-protein phosphatase dep-1)
- vha-5 (V-type proton ATPase 116 kDa subunit a 2)
- klp-4 (Kinesin motor domain-containing protein)
- exc-7 (RRM domain-containing protein)
- egl-19 (Voltage-dependent L-type calcium channel subunit alpha)
- inx-5 (Innexin-5)
- aat-5 (Amino Acid Transporter)
- pde-4 (Phosphodiesterase;putative 3',5'-cyclic-AMP phosphodiesterase pde-4)
- F21D12.3 (Amino acid transporter transmembrane domain-containing protein)
- nhl-1 (RING finger protein nhl-1;RING-type domain-containing protein)
- unc-14 (RUN domain-containing protein)
- saeg-1 (Suppressor of activated egl-4 protein 1)
- F54D1.6 (uncharacterized protein)
- mgl-2 (G-protein coupled receptors family 3 profile domain-containing protein)
- tom-1 (Lethal giant larvae homologue 2 domain-containing protein;V-SNARE coiled-coil homology domain-containing protein)
- kvs-5 (BTB domain-containing protein)
- unc-49 (Gamma-aminobutyric acid receptor subunit beta;Neur_chan_memb domain-containing protein;Neurotransmitter-gated ion-channel ligand-binding domain-containing protein;Neurotransmitter-gated ion-channel transmembrane domain-containing protein;uncharacterized protein)
- unc-10 (Rab-3-interacting molecule unc-10)
- unc-53 (Adapter protein unc-53;Calponin-homology (CH) domain-containing protein)
- tax-6 (Serine/threonine-protein phosphatase 2B catalytic subunit)
- kin-2 (cAMP-dependent protein kinase regulatory subunit)
- mca-2 (Calcium-transporting ATPase)
- bar-1 (Beta-catenin/armadillo-related protein 1)
- tat-2 (Phospholipid-transporting ATPase)
- sma-9 (Transcription factor sma-9)
- let-756 (Protein let-756)
- klp-3 (Kinesin-like protein;Kinesin-like protein klp-3)
- mrp-2 (ABC-type glutathione-S-conjugate transporter)
- inx-1 (Innexin)
- vhp-1 (Tyrosine-protein phosphatase vhp-1;protein-tyrosine-phosphatase)
- fut-8 (Alpha-(1,6)-fucosyltransferase)
- gpcp-1 (Putative glycerophosphocholine phosphodiesterase GPCPD1 homolog 1)
- mef-2 (MEF2 transcription factor homolog)
- slo-1 (BK channel;Calcium-activated potassium channel slo-1)
- tmc-1 (Transmembrane channel-like protein 1)
- unc-2 (Voltage-dependent calcium channel type A subunit alpha-1)
- kin-29 (Serine/threonine-protein kinase kin-29)
- unc-13 (Phorbol ester/diacylglycerol-binding protein unc-13;Protein kinase C)
- sem-4 (Spalt-like protein sem-4)
- camt-1 (Calmodulin-binding transcription activator homolog 1)
- unc-96 (CRE-UNC-96 protein)
- slo-2 (RCK N-terminal domain-containing protein)
- gbb-1 (G-protein coupled receptors family 3 profile domain-containing protein;Gamma-aminobutyric acid type B receptor subunit 1)
- zfh-2 (Zinc Finger and Homeobox;Zinc finger homeobox protein 4;Zinc finger protein)
- ccch-1 (C3H1-type domain-containing protein)
- ZC190.4 (SAM domain-containing protein)
- vab-10 (Calponin-homology (CH) domain-containing protein;GAR domain-containing protein;Microtubule-actin cross-linking factor 1;Nesprin-1;Spectrin beta chain)
- tps-1 (Alpha,alpha-trehalose-phosphate synthase)
- unc-80 (Protein unc-80)
- unc-82 (Protein kinase domain-containing protein)
- clip-1 (CAP-Gly domain-containing linker protein 1 homolog)
- inx-10 (Innexin;Innexin-10)
- tub-2 (Tubby C-terminal domain-containing protein)
- eps-8 (SAM domain-containing protein;SH3 domain-containing protein)
- twk-8 (Potassium channel domain-containing protein)
- lat-2 (Latrophilin-like protein LAT-2)
- F43B10.1 (EF-hand domain-containing protein)
- unc-103 (Cyclic nucleotide-binding domain-containing protein;Potassium voltage-gated channel unc-103)
- ptp-3 (Tyrosine-protein phosphatase Lar-like;protein-tyrosine-phosphatase)
- rpm-1 (E3 ubiquitin-protein ligase rpm-1)
- pgp-10 (P-GlycoProtein related)
- egl-15 (Myoblast growth factor receptor egl-15;receptor protein-tyrosine kinase)
- kcc-2 (K+/Cl-Cotransporter)
- hda-4 (Histone deacetylase 4)
- mlk-1 (Mitogen-activated protein kinase kinase kinase mlk-1)
- unc-68 (Ryanodine receptor)
- nhr-3 (Nuclear hormone receptor family member nhr-3)
- dlk-1 (Mitogen-activated protein kinase kinase kinase dlk-1)
- hif-1 (Hypoxia-inducible factor 1;PAS domain-containing protein)
- soc-2 (Leucine-rich repeat protein soc-2)
- kin-36 (Protein kinase domain-containing protein)
- nep-2 (Neprilysin-2)
- plc-1 (1-phosphatidylinositol 4,5-bisphosphate phosphodiesterase epsilon-1;Phosphoinositide phospholipase C)
- inx-6 (Innexin-6)
- ace-2 (Carboxylic ester hydrolase)
- gap-1 (C2 domain-containing protein;GTPase Activating Protein family;Ras GTPase-activating protein gap-1)
- pitp-1 (DDHD domain-containing protein)
- unc-43 (Calcium/calmodulin-dependent protein kinase II association-domain domain-containing protein;Calcium/calmodulin-dependent protein kinase type II)
- aex-3 (MAP kinase-activating death domain protein)
- unc-9 (Innexin;Innexin unc-9)
- gpa-17 (G Protein, Alpha subunit)
- avr-15 (Ig-like domain-containing protein;Neurotransmitter-gated ion-channel transmembrane domain-containing protein)
- gid-2 (RING-Gid-type domain-containing protein)
- tpa-1 (Protein kinase C-like 1)
- cfi-1 (AT-rich interactive domain-containing protein cfi-1)
- unc-73 (CRAL-TRIO domain-containing protein;DH domain-containing protein;Rho guanine nucleotide exchange factor 26;Triple functional domain protein)
- mrp-1 (ABC-type glutathione-S-conjugate transporter)
- lin-14 (Protein lin-14)
- F22E12.1 (BPTI/Kunitz inhibitor domain-containing protein)
- pdfr-1 (Calcitonin receptor-like protein 1)
- abts-3 (Bicarbonate transporter-like transmembrane domain-containing protein)
- egl-44 (TEA domain-containing protein;Transcription enhancer factor-like protein egl-44)
- atgp-1 (Aamy domain-containing protein;alpha-glucosidase)
- unc-36 (Voltage-dependent calcium channel unc-36)
- che-3 (Cytoplasmic dynein 2 heavy chain 1)
- sma-10 (Leucine-rich repeats and immunoglobulin-like domains protein sma-10)
- dnbp-1 (SH3 domain-containing GRB2-like protein;SH3 domain-containing protein)
- kgb-1 (GLH-binding kinase 1)

Gene list: mitogen-activated protein kinase kinase binding (GO:0031434)
